Familial multinodular goiter
Homo sapiens, Orphanet rare diseases and associated genes

A rare thyroid disease characterized by familial occurrence of thyroid enlargement due to the development of multiple hyperplastic nodules with onset in childhood or adolescence. The condition is commonly associated with the development of other benign or malignant tumors.

Identifier: ORPHA:276399
Parent terms: is a Inherited cancer-predisposing syndrome; is a Rare genetic thyroid disease; is a Rare thyroid disease

Associated genes (2):
- DICER1 (dicer 1, ribonuclease III): major susceptibility factor, PMID:21205968
- KEAP1 (kelch like ECH associated protein 1): disease-causing germline mutation(s), PMID:23724128
